Organism: Mus musculus
Source: Gene Ontology annotations
Aspect: molecular function
Evidence codes: IEA electronic annotation

Genes annotated directly (1):
- Akr1a1 (aldo-keto reductase family 1, member A1): enables, IEA

GO term: aryl-alcohol dehydrogenase (NADP+) activity
Catalysis of the reaction: an aromatic alcohol + NADP+ = an aromatic aldehyde + NADPH.
Identifier: GO:0047681
Parent terms: is a oxidoreductase activity, acting on the CH-OH group of donors, NAD or NADP as acceptor
